Organism: Gallus gallus
Source: Gene Ontology annotations
Aspect: biological process
Evidence codes: IEA electronic annotation

Genes annotated directly (1):
- TNFAIP3 (TNF alpha induced protein 3): involved in, IEA

GO term: negative regulation of chronic inflammatory response
Any process that stops, prevents, or reduces the frequency, rate, or extent of a chronic inflammatory response.
Identifier: GO:0002677
Synonyms: down regulation of chronic inflammatory response; down-regulation of chronic inflammatory response; downregulation of chronic inflammatory response
Parent terms: is a regulation of chronic inflammatory response; is a negative regulation of inflammatory response
Regulates: negatively regulates chronic inflammatory response
